microRNA set: keratan sulfate metabolic process (GO:0042339)
Species: Mus musculus
Database: miEAA, GO Annotations indirect mature

microRNAs (5):
mmu-miR-96-5p mmu-miR-301b-3p mmu-miR-182-5p mmu-miR-19b-3p mmu-miR-129-5p
